positive regulation of interleukin-13 production
Mus musculus, miEAA, miRPathDB GO Biological process mature

microRNAs (6):
mmu-miR-148a-3p, mmu-miR-1960, mmu-miR-148b-3p, mmu-miR-509-5p, mmu-miR-378a-3p, mmu-miR-152-3p
